# myeloid cell development

Organism: Macaca mulatta
Source: Gene Ontology annotations
Aspect: biological process
Evidence codes: IEA electronic annotation

The process whose specific outcome is the progression of a myeloid cell over time, from its formation to the mature structure.

Genes annotated directly (2):
- EVI2B (ecotropic viral integration site 2B): involved in, IEA
- SH2B3 (SH2B adaptor protein 3): involved in, IEA

Further genes annotated to more specific terms (32):
ABCB10, ANXA2, APP, ATP6AP1, BAP1, DMTN, FOXP1, G6PD, GATA1, GP1BB, GP9, HBA, HBA1, HBB, HBE1, HBG2, HBM, HBQ1, HEATR3, KIT, LYAR, MED1, NCKAP1L, NEMP1, NRROS,
P2RX5, PIP4K2A, PLEK2, SLC25A40, SMIM1, THPO, ZBTB7A

Identifier: GO:0061515
Parent terms: is a hemopoiesis; part of myeloid cell differentiation
Child terms with annotated genes: microglia development (2); megakaryocyte development (7); osteoclast development (4); erythrocyte development (22)
